# chrX 53195411 53198945

Organism: Homo sapiens
Source: miEAA, miRBase Cluster precursor

microRNAs (2):
hsa-mir-6894, hsa-mir-6895
